NKX2-6 (NK2 homeobox 6)
Homo sapiens, ChEA3 tissue library, skin

Content: genes co-expressed with the factor in samples of this tissue

Co-expressed genes (300):
OR10Q1, OR10W1, SCARF2, HOXC8, LTBP2, RARRES2, MXRA8, GAS6, MMP2, PLBD2, STC2, TMEM119, C11orf87, RGCC, OR1J4, MMP14, DKK3, CSF1, RFLNA, OSR1, HSPB7, GPR68, COL8A1, HTRA1, FAM20C,
VASN, MEGF6, PAM, MC4R, MAN2B2, MTSS2, ITGB5, RP5-877J2.1, TIMP2, SMPD1, LRP10, GRAMD4P5, JDP2, TERT, CERCAM, COL6A2, FAM180A, CD276, HOXC6, CLIP2, PIP5K1C, DPP4, CYB5R3, STC1, CXCL1,
MRC2, JCAD, ISLR, ANPEP, RGS3, RP11-216L13.17, RECK, DMPK, MGAT4B, PDGFRB, ERGIC1, KCNK2, OR5B10P, TAFA5, MYO1D, EHD2, COL6A1, LRP1, CHPF, UQCRFS1P2, ZBTB47, ITGA11, ADAMTSL1, LAMB2, CD248,
ADGRA2, GRINA, RAB3IL1, NDST1, PLPP3, CLEC11A, HSPB6, ANTXR1, LOX, FBLN2, RP11-366M4.6, EFEMP2, TPCN1, RIPOR1, HOXB3, TGFB1, GREM2, TMEM47, EMILIN1, KIRREL1, RSPO4, ZNF358, RP11-106M3.5, IGFBP3, RAB11FIP5,
PCDHGC3, VIM, ZDHHC1, GRN, SAMD4B, NUCB1, SRPX, FN1, MMP8, LRFN3, RCN3, TFE3, RCAN2, CYBRD1, PALM2AKAP2, DOK1, COL6A3, CHPF2, GLIS2, SNPH, PACS1, IDUA, AP2A1, FKBP10, PTK7,
ITGBL1, ABLIM3, RP11-407A16.1, CCN4, EVC, SLC39A13, NCSTN, CPXM2, PEA15, LIMK1, GREM1, PCDHGA12, SELENON, LAMP1, CNGA3, IGFBP4, NAGLU, MEGF8, RARRES2P1, OR5B19P, PLOD1, OR1J2, KANK2, ARSA, OR5B1P,
SYDE1, PKN1, RAB11FIP3, TLN1, CLIP3, SDF4, MMP1, ABCA2, ATP8B2, TWIST2, PLPPR2, ECM1, LRP3, CTSA, AC027682.1, GNAO1, SHISA4, BMPER, EVA1B, CSF3, TRAM2, CREB3L1, CTSB, NID1, ADAMTS2,
SHISAL1, NFIX, PGAP6, LMF2, TNFSF12, GDNF, LRRC32, WNT5B, ADAMTSL4, EPAS1, SNX9, MVP, GRP, KCNK15, CTSK, STEAP3, ECE1, PCDHGA4, SP9, OR5B12, ANXA6, PIK3R2, TPP1, TMEM184B, CTSZ,
APBB1, PLXND1, LOXL1, STSP1, CDIPT, BACE1, CCDC106, MFGE8, MXRA7, SLIT3, DIRAS1, NBL1, HDAC5, PCOLCE, FOXL2, LRRN4CL, DHRS7C, RTL8C, CDC14B, FBLN1, CD99L2, RTL5, CD68, COL12A1, A4GALT,
ENG, SLC38A12, LSS, ADAM33, INF2, H2AB3, SPATC1L, HOXB5, RASA3, MGAT1, TRIM8, PLEKHO2, GSC, EMC10, GNA12, PLXNB2, GAA, CHST2, SCAMP4, HSD11B1, NFATC4, ST6GALNAC6, SLC38A10, STS, ADORA2A,
MXD4, SPON2, MARVELD1, RRBP1, SLC12A4, CCND1, HCFC1R1, RP11-434C1.4, RSU1P1, CD151, HOXB6, PLD3, MAPK7, TIMP4, HOXB2, FGFRL1, TMEM158, PRKACA, NPTX1, SKI, ZHX3, CEMIP, SLC16A3, ZER1, ZC3H7B,
SERPINE2, SSC5D, WIZ, CRTAP, TGFBI, PSKH1, DPP7, TSPAN4, EPB41L1, KLHL38, MLLT1, LBH, PIEZO1, PNPLA6, NTN1, HM13, TMEM240, SEC61A1, CMTM3, NFASC, MAST2, SLC2A10, TBC1D17, KCNK9, PLXNA3
